Gene set: Intussusception
Species: Homo sapiens
Database: Harmonizome dataset DisGeNET Gene-Disease Associations
Description: OMIM mapping confirmed by DO. [SN]. (Human Disease Ontology, DOID_8446)
Link: https://www.disgenet.org/browser/0/1/0/C0021933
Set type: disease
Association: gene-disease associations curated from genetic association studies
Measurement: genetic association by data aggregation from genome-wide association and other genetic association studies

Genes (23):
- ADAM10 (ADAM metallopeptidase domain 10)
- ALB (albumin)
- APC (APC regulator of Wnt signaling pathway)
- ARID1B (AT-rich interaction domain 1B)
- BMPR1A (bone morphogenetic protein receptor type 1A)
- CXCL12 (C-X-C motif chemokine ligand 12)
- DESI1 (desumoylating isopeptidase 1)
- GCG (glucagon)
- GOT2 (glutamic-oxaloacetic transaminase 2)
- GREM1 (gremlin 1, DAN family BMP antagonist)
- MEFV (MEFV innate immunity regulator, pyrin)
- NOTCH1 (notch receptor 1)
- NR2F2 (nuclear receptor subfamily 2 group F member 2)
- PCYT1A (phosphate cytidylyltransferase 1A, choline)
- PDGFRA (platelet derived growth factor receptor alpha)
- PTEN (phosphatase and tensin homolog)
- SLC35G1 (solute carrier family 35 member G1)
- STK11 (serine/threonine kinase 11)
- TAC1 (tachykinin precursor 1)
- THY1 (Thy-1 cell surface antigen)
- TLR4 (toll like receptor 4)
- VEGFA (vascular endothelial growth factor A)
- VIP (vasoactive intestinal peptide)
